spermatocyte division
Drosophila melanogaster, Gene Ontology annotations

The meiotic divisions undergone by the primary and secondary spermatocytes to produce haploid spermatids.

Identifier: GO:0048137
Synonyms: spermatocyte cell division
Parent terms: is a cell division; part of spermatogenesis
Aspect: biological process
Evidence codes: IGI genetic interaction; IMP mutant phenotype

Genes annotated directly (9):
- bol (boule): involved in, IMP PMID:8657280
- brun (brunelleschi): involved in, IMP PMID:19934220
- CycB (Cyclin B): involved in, IMP PMID:37882771
- fwd (four wheel drive): involved in, IMP PMID:17914057
- HBS1 (HBS1): involved in, IGI with pelo PMID:30824860
- Myt1 (Myt1): involved in, IMP PMID:16107480
- pelo (pelota): involved in, IGI with HBS1 PMID:30824860; IMP PMID:7588080
- Rab11 (Rab11): involved in, IMP PMID:17914057
- vib (vibrator): involved in, IMP PMID:17914057
